alar lobe
Drosophila melanogaster, Alliance of Genome Resources curated wild-type expression

A small lobe at the posterior base of the wing (Ferris, 1950; Bryant, 1975). It has extremely long marginal hairs (Bryant, 1975).

Identifier: FBbt:00004747
Parent terms: is a multicellular structure; part of wing hinge

Genes expressed here (6):
- Psn (Presenilin): (third instar larval stage, immunohistochemistry) PMID:19519249
- Ten-m (Tenascin major): (wandering third instar larval stage, immunohistochemistry) PMID:9142491
- Dll (Distal-less): (adult stage, in situ reporter) PMID:9303541
- Ser (Serrate): (third instar larval stage, transcript expression) PMID:1840519; (third instar larval stage, immunohistochemistry) PMID:1840519
- caup (caupolican): (third instar larval stage, RNA in situ) PMID:8620542
- ara (araucan): (third instar larval stage, RNA in situ) PMID:8620542
